Relations of Homo sapiens LARP6 in curated interaction databases, through Pathway Commons

LARP6 interacts with ADARB1 (IntAct) [PMID 35914814]; APP (BioGRID) [PMID 21832049]; CRYAA (BioGRID) [PMID 24453475]; ITSN2 (BioGRID) [PMID 22558309]; MIR141 (BioGRID) [PMID 28431233]; MIR145 (BioGRID) [PMID 28431233]; STRAP (IntAct/BioGRID) [PMID 28514442, 29395067, 33961781].